microRNA set: galactose transmembrane transporter activity (GO:0005354)
Species: Homo sapiens
Database: miEAA, GO Annotations indirect mature

microRNAs (47):
- hsa-miR-103a-3p
- hsa-miR-106a-5p
- hsa-miR-107
- hsa-miR-10a-5p
- hsa-miR-10b-5p
- hsa-miR-1179
- hsa-miR-122-5p
- hsa-miR-1255a
- hsa-miR-1255b-5p
- hsa-miR-148a-3p
- hsa-miR-15a-5p
- hsa-miR-15b-5p
- hsa-miR-16-5p
- hsa-miR-183-5p
- hsa-miR-195-5p
- hsa-miR-24-3p
- hsa-miR-335-5p
- hsa-miR-34a-5p
- hsa-miR-365a-3p
- hsa-miR-365b-3p
- hsa-miR-3907
- hsa-miR-424-5p
- hsa-miR-4310
- hsa-miR-4524a-5p
- hsa-miR-4524b-5p
- hsa-miR-4641
- hsa-miR-4654
- hsa-miR-4769-5p
- hsa-miR-490-5p
- hsa-miR-497-5p
- hsa-miR-500a-5p
- hsa-miR-503-5p
- hsa-miR-504-3p
- hsa-miR-5187-5p
- hsa-miR-539-5p
- hsa-miR-562
- hsa-miR-606
- hsa-miR-646
- hsa-miR-6514-5p
- hsa-miR-6728-5p
- hsa-miR-6821-5p
- hsa-miR-6838-5p
- hsa-miR-6847-3p
- hsa-miR-6853-5p
- hsa-miR-7157-5p
- hsa-miR-892c-5p
- hsa-miR-98-5p
